PMC3796543-pone.0077060.s001.xls-UP GENES-Unnamed 1
Homo sapiens, Enrichr library Rummagene signatures

Study: PMC3796543
Set type: gene sets mined from supplementary tables of open-access papers
Resource: https://rummagene.com/

Labelled up (121):
ABCC6, ACADSB, ACYP1, AK9, ALDOC, ALKBH7, ANKRD28, APOO, ARMC8, ATG10, BBS9, BLVRA, BPGM, BTF3L4, CAB39L, CALHM6, CALML5, CAND1, CCNG2, CDADC1, CENPW, CNFN, COL9A3, COQ3, CRYZL1,
DCTD, DNAJC12, DRAM1, DTNBP1, ECHDC1, EXD2, EYA3, FAM162A, FANCI, FARS2, FASTKD3, FBXO3, H2AC4, H2AC8, H2BC5, H3C13, H3C14, H3C15, H3C2, H4C1, H4C11, H4C12, H4C13, H4C14, H4C15,
H4C16, H4C2, H4C3, H4C4, H4C5, H4C6, H4C8, H4C9, HACE1, HINT3, HSBP1, HSD17B6, HSPA13, IKZF5, KBTBD2, LSM11, LSM2, LYRM4, MATCAP2, MED6, MRS2, MTRR, MYB, NAB2, NAMPT,
NARF, NDFIP2, PDCD2, PDK1, PDK3, PDSS2, PEX3, PHTF2, PIGC, PPM1A, PRIM2, PTK2, QKI, RAB30, RBBP6, RBM17, RILPL2, RIPOR3, RNF213, RNFT1, RPL37, RPL7, RPS15A, RRAGB, SDR16C5,
SETDB1, SF3B5, SKP2, SMIM11, SOAT1, SPEF2, STT3B, SUMO3, SYNCRIP, TFPI, TIMP1, TMEM116, TMEM183A, TMEM183BP, TRIM13, TRMT11, TTC33, TTI2, UBE2D3, VAMP4, ZNF569
